Disease: dilated cardiomyopathy 1HH
Species: Danio rerio
Database: Alliance of Genome Resources disease annotations
Description: A dilated cardiomyopathy that has material basis in mutation in the BAG3 gene on chromosome 10q26.11.
Identifier: DOID:0110448
Synonyms: CMD1HH
Parent terms: is a autosomal dominant disease; is a dilated cardiomyopathy
Evidence codes: IEA electronic annotation

Associated genes (1):
- bag3 (BAG cochaperone 3): implicated via orthology, IEA based on BAG3 (Hsa), Bag3 (Mmu)
